SMN1 (Homo sapiens): relations recorded in curated interaction databases (part 2 of 2)

SMN1 interacts with MAP3K5 (IntAct/BioGRID) [PMID 21496457]; MAP4 (IntAct) [PMID 28877994]; MAP7D2 (IntAct) [PMID 28877994]; MAPK1 (IntAct) [PMID 28877994]; MAPK11 (IntAct) [PMID 32814053]; MAPK14 (IntAct) [PMID 28877994]; MARCKS (IntAct) [PMID 28877994]; MARCKSL1 (IntAct) [PMID 28877994]; MAST2 (IntAct/BioGRID) [PMID 21900206]; MATR3 (IntAct) [PMID 28877994]; MBD2 (IntAct/BioGRID) [PMID 21653829]; MCM3 (IntAct) [PMID 28877994]; MCM5 (IntAct) [PMID 28877994]; MDC1 (BioGRID) [PMID 22990118]; MDH1 (IntAct) [PMID 28877994]; MDH2 (IntAct) [PMID 28877994]; MECP2 (IntAct) [PMID 32814053]; MED19 (IntAct) [PMID 15175163]; MED26 (IntAct) [PMID 15175163]; MED31 (IntAct/BioGRID) [PMID 21900206, 24981860]; MED4 (IntAct) [PMID 28877994]; MED9 (IntAct) [PMID 15175163]; MEN1 (BioGRID) [PMID 35850772]; MFGE8 (IntAct) [PMID 28877994]; MGARP (IntAct) [PMID 32814053].
SMN1 interacts with MIB1 (BioGRID) [PMID 23615451]; MICALL1 (IntAct) [PMID 28877994]; MISP (IntAct) [PMID 28877994]; MKI67 (IntAct/BioGRID) [PMID 21900206]; MLNR (BioGRID) [PMID 33961781]; MOCOS (IntAct) [PMID 28877994]; MOV10 (IntAct) [PMID 28877994]; MPP1 (IntAct/BioGRID) [PMID 21900206]; MPRIP (IntAct) [PMID 28877994]; MRPL37 (IntAct/BioGRID) [PMID 21900206]; MSH2 (IntAct/BioGRID) [PMID 21900206]; MSH5 (IntAct) [PMID 32814053]; MSI2 (IntAct) [PMID 28877994]; MTUS1 (IntAct) [PMID 28877994]; MTUS2 (IntAct) [PMID 28877994]; MVP (IntAct) [PMID 28877994]; MYBBP1A (IntAct/BioGRID) [PMID 19928837]; MYH9 (IntAct) [PMID 28877994]; MYL12B (IntAct) [PMID 28877994]; MYL6 (IntAct) [PMID 28877994]; MYO18A (IntAct) [PMID 28877994]; MYO1B (IntAct) [PMID 28877994]; MYO1D (IntAct) [PMID 28877994]; MYO6 (IntAct/BioGRID) [PMID 24981860, 28877994]; MYOF (IntAct) [PMID 28877994].
SMN1 interacts with NACA (IntAct) [PMID 28877994]; NAGK (IntAct) [PMID 28877994]; NAP1L1 (IntAct) [PMID 28877994]; NAPA (IntAct) [PMID 28877994]; NAPG (IntAct) [PMID 28877994]; NCBP1 (IntAct) [PMID 28877994, 32960270]; NCKIPSD (IntAct) [PMID 35016035]; NCL (IntAct) [PMID 28877994]; NDE1 (IntAct) [PMID 28877994]; NDFIP2 (IntAct) [PMID 32814053]; NDUFS2 (IntAct) [PMID 28877994]; NECAP1 (IntAct) [PMID 28877994]; NEURL2 (BioGRID) [PMID 33979606]; NGFR (IntAct/BioGRID) [PMID 21900206]; NHERF2 (IntAct) [PMID 28877994]; NKIRAS2 (IntAct/BioGRID) [PMID 21900206]; NMRAL1 (BioGRID) [PMID 31796584]; NMT2 (IntAct/BioGRID) [PMID 21900206]; NONO (IntAct/BioGRID) [PMID 19928837]; NOP56 (IntAct/BioGRID) [PMID 19928837]; NOP58 (BioGRID) [PMID 19928837]; NOS2 (BioGRID) [PMID 23438482]; NPM1 (IntAct/BioGRID) [PMID 19928837, 28877994]; NRN1 (BioGRID) [PMID 30165668]; NSD2 (BioGRID) [PMID 24923560].
SMN1 interacts with NSF (IntAct) [PMID 28877994]; NTAQ1 (IntAct/BioGRID/HPRD) [PMID 16189514]; NUDC (IntAct) [PMID 28877994]; NUFIP1 (BioGRID) [PMID 26275778]; NUFIP2 (IntAct) [PMID 28877994]; NUMB (IntAct) [PMID 28877994]; NWD1 (IntAct) [PMID 28877994]; NXT2 (IntAct) [PMID 32814053]; OAS1 (IntAct) [PMID 28877994]; OASL (IntAct) [PMID 30833792]; OAT (IntAct) [PMID 28877994]; OCLN (IntAct) [PMID 28877994]; OCRL (IntAct) [PMID 28877994]; OGT (IntAct) [PMID 28877994]; OLA1 (IntAct) [PMID 28877994]; OSBPL8 (IntAct) [PMID 28877994]; OSTF1 (IntAct/HPRD) [PMID 11551898]; OTUD4 (BioGRID) [PMID 31138677]; P2RY6 (IntAct) [PMID 30833792]; P4HA1 (BioGRID) [PMID 19928837, 33961781]; P4HB (IntAct) [PMID 28877994]; PA2G4 (IntAct) [PMID 28877994]; PABPC1 (IntAct) [PMID 28877994]; PACSIN2 (IntAct) [PMID 28877994]; PAICS (IntAct) [PMID 28877994].
SMN1 interacts with PALM (IntAct) [PMID 28877994]; PALM2AKAP2 (IntAct) [PMID 28877994]; PALM3 (IntAct) [PMID 28877994]; PALS1 (IntAct) [PMID 28877994]; PAN2 (BioGRID) [PMID 23398456]; PARP2 (BioGRID) [PMID 23221635, 30165668]; PATL1 (IntAct) [PMID 28877994]; PAWR (IntAct) [PMID 28877994]; PBXIP1 (IntAct) [PMID 28877994]; PCBP1 (IntAct) [PMID 28877994]; PCBP2 (IntAct) [PMID 28877994]; PCM1 (BioGRID) [PMID 32062451]; PCNA (IntAct) [PMID 28877994]; PCYT1A (IntAct) [PMID 28877994]; PDE4DIP (IntAct/BioGRID) [PMID 21900206]; PDHA1 (IntAct/BioGRID) [PMID 28877994, 29128334]; PDLIM1 (IntAct) [PMID 28877994]; PDLIM2 (IntAct) [PMID 28877994]; PFN2 (IntAct/BioGRID) [PMID 15975577, 24981860]; PGD (IntAct) [PMID 28877994]; PGK1 (IntAct) [PMID 28877994]; PHB1 (BioGRID) [PMID 27025967]; PHB2 (IntAct) [PMID 28877994]; PHGDH (IntAct) [PMID 28877994]; PIAS1 (IntAct) [PMID 32814053].
SMN1 interacts with PIAS2 (BioGRID) [PMID 34628513]; PICALM (IntAct) [PMID 28877994]; PIK3C2A (IntAct) [PMID 28877994]; PKM (IntAct/BioGRID) [PMID 21900206]; PLBD1 (IntAct) [PMID 28877994]; PLEKHA4 (BioGRID) [PMID 31091453]; PLEKHA7 (IntAct) [PMID 28877994]; PLEKHG3 (IntAct) [PMID 28877994]; PLIN3 (IntAct) [PMID 28877994]; PLS1 (IntAct) [PMID 28877994]; PLS3 (IntAct) [PMID 28877994, 32938453]; PLXNA3 (IntAct/BioGRID) [PMID 21900206]; PNN (IntAct) [PMID 28877994]; POLDIP2 (IntAct) [PMID 28877994]; POLR1C (IntAct/BioGRID) [PMID 25416956, 32296183]; POLR2A (IntAct/DIP/BioGRID/HPRD) [PMID 11149922, 26700805]; PON2 (IntAct) [PMID 28877994]; POP7 (BIND/IntAct/HPRD) [PMID 14715275]; POTEE (IntAct) [PMID 28877994]; PPA1 (IntAct) [PMID 28877994]; PPIG (IntAct/BioGRID) [PMID 21516116, 25416956]; PPL (IntAct) [PMID 28877994]; PPME1 (IntAct) [PMID 28877994]; PPP1CA (IntAct) [PMID 28877994]; PPP1CB (IntAct) [PMID 28877994].
SMN1 interacts with PPP1R12A (IntAct) [PMID 28877994]; PPP1R15A (IntAct) [PMID 29109149]; PPP1R9B (IntAct) [PMID 28877994]; PPP2CB (IntAct) [PMID 28877994]; PPP2R1A (IntAct) [PMID 28877994]; PPP4C (BioGRID) [PMID 12668731]; PRKAA2 (BioGRID) [PMID 31900314]; PRKACA (IntAct) [PMID 28877994]; PRKAG1 (IntAct) [PMID 28877994]; PRMT1 (IntAct) [PMID 28877994]; PRMT5 (IntAct/DIP/BioGRID/HPRD) [PMID 11713266, 26700805, 28877994, 35271311]; PROCR (IntAct) [PMID 28877994]; PRPF31 (BioGRID) [PMID 26275778]; PRPF39 (IntAct) [PMID 32814053]; PRPSAP2 (IntAct) [PMID 28877994]; PRSS8 (IntAct) [PMID 28877994]; PSMC5 (IntAct) [PMID 28877994]; PSMC6 (IntAct) [PMID 28877994]; PSMD11 (IntAct) [PMID 28877994]; PSMD13 (IntAct) [PMID 28877994]; PSMD6 (IntAct) [PMID 28877994]; PSMD7 (IntAct) [PMID 28877994]; PSME1 (IntAct/BioGRID) [PMID 21900206]; PSPC1 (BioGRID) [PMID 35271311]; PTBP1 (IntAct) [PMID 28877994].
SMN1 interacts with PTPN9 (BioGRID) [PMID 27432908]; PTPRA (BioGRID) [PMID 32062451]; PURA (IntAct) [PMID 28877994]; QARS1 (IntAct/BioGRID) [PMID 21900206, 28877994]; QPRT (IntAct) [PMID 28877994]; RAB27A (IntAct) [PMID 30833792]; RAB38 (IntAct) [PMID 32814053]; RAB5A (IntAct/BioGRID) [PMID 31980649]; RAE1 (IntAct) [PMID 28877994]; RAF1 (BioGRID) [PMID 36244648]; RAI14 (IntAct) [PMID 28877994]; RALBP1 (IntAct) [PMID 28877994]; RALY (IntAct) [PMID 28877994]; RARA (BioGRID) [PMID 19928837]; RARS1 (IntAct) [PMID 28877994]; RBBP4 (IntAct/BioGRID) [PMID 21900206]; RBBP5 (IntAct) [PMID 28877994]; RBBP6 (IntAct/BioGRID) [PMID 18230642, 18624398]; RBFOX2 (IntAct/BioGRID) [PMID 22365833]; RBM25 (BioGRID) [PMID 22939629]; RBM39 (BioGRID) [PMID 28302793]; RBM4 (IntAct) [PMID 28877994]; RBM48 (IntAct/BioGRID) [PMID 21900206]; RCN1 (IntAct) [PMID 28877994]; RDX (IntAct) [PMID 28877994].
SMN1 interacts with REPS1 (IntAct) [PMID 28877994]; RET (BioGRID) [PMID 32062451]; REX1BD (IntAct/BioGRID) [PMID 21900206]; RFC4 (IntAct) [PMID 28877994]; RHOA (BioGRID) [PMID 31871319]; RHOBTB1 (BioGRID) [PMID 31871319]; RHOBTB2 (BioGRID) [PMID 31871319]; RHOH (BioGRID) [PMID 31871319]; RHOQ (BioGRID) [PMID 31871319]; RIF1 (IntAct) [PMID 16169070]; RN7SL1 (BioGRID) [PMID 23221635, 30165668]; RND2 (BioGRID) [PMID 31871319]; RNF2 (BioGRID) [PMID 24457600]; RNH1 (IntAct) [PMID 28877994]; RNPS1 (IntAct) [PMID 17353931]; RNU1-1 (BioGRID) [PMID 23221635]; RNU11 (BioGRID) [PMID 30165668]; RNU2-1 (BioGRID) [PMID 23221635]; RNU4-1 (BioGRID) [PMID 30165668]; RP2 (IntAct) [PMID 28877994]; RPL10 (BioGRID) [PMID 19928837]; RPL13 (IntAct/BioGRID) [PMID 19928837, 21900206]; RPL4 (IntAct) [PMID 28877994]; RPL5 (IntAct) [PMID 28877994]; RPL6 (IntAct/BioGRID) [PMID 19928837, 28877994].
SMN1 interacts with RPL7 (BioGRID) [PMID 19928837]; RPLP0 (IntAct) [PMID 28877994]; RPN1 (IntAct) [PMID 28877994]; RPRD1B (IntAct) [PMID 28877994]; RPS2 (IntAct/BioGRID) [PMID 21900206, 26186194]; RPS6KA6 (BioGRID) [PMID 31678930]; RPSA (IntAct) [PMID 28877994]; RRBP1 (IntAct) [PMID 28877994]; RSPRY1 (IntAct) [PMID 28877994]; RTF2 (IntAct) [PMID 28877994]; RXRA (IntAct/BioGRID) [PMID 21900206]; SAFB (IntAct) [PMID 28877994]; SCARNA1 (BioGRID) [PMID 30165668]; SDC4 (IntAct) [PMID 28877994]; SDF4 (IntAct/BioGRID) [PMID 21900206]; SEC13 (IntAct) [PMID 28877994]; SEC23A (IntAct) [PMID 28877994]; SEC23B (IntAct) [PMID 28877994]; SEC24C (IntAct) [PMID 28877994]; SEH1L (IntAct) [PMID 28877994]; SELENOW (BioGRID) [PMID 30165668]; SEMA5B (IntAct/BioGRID) [PMID 21900206]; SEMA7A (IntAct) [PMID 28877994]; SENP2 (BioGRID) [PMID 34628513]; SEPHS1 (IntAct) [PMID 28877994].
SMN1 interacts with SEPTIN2 (IntAct) [PMID 28877994]; SEPTIN7 (IntAct) [PMID 28877994]; SERPINB1 (IntAct) [PMID 28877994]; SERPINH1 (IntAct) [PMID 28877994]; SET (IntAct) [PMID 28877994]; SETD1A (IntAct) [PMID 28877994]; SETDB1 (IntAct/BioGRID) [PMID 21900206]; SETX (IntAct/DIP/BioGRID) [PMID 26700805]; SF1 (IntAct) [PMID 28877994]; SF3B2 (IntAct) [PMID 25737013]; SFMBT2 (IntAct/BioGRID) [PMID 24981860]; SFPQ (IntAct/BioGRID) [PMID 19928837, 28877994]; SGF29 (IntAct) [PMID 28877994]; SGSM1 (IntAct) [PMID 32814053]; SGTA (IntAct) [PMID 28877994]; SH3GL1 (IntAct) [PMID 28877994]; SH3KBP1 (IntAct) [PMID 28877994]; SHKBP1 (IntAct) [PMID 28877994]; SIN3A (BioGRID) [PMID 14749338]; SIN3B (BioGRID) [PMID 14749338]; SIPA1L3 (IntAct) [PMID 28877994]; SIRT6 (BioGRID) [PMID 34244565]; SLBP (IntAct) [PMID 28877994]; SLC16A11 (IntAct) [PMID 28666119]; SLC2A1 (IntAct) [PMID 28877994].
SMN1 interacts with SLC2A3 (IntAct) [PMID 28877994]; SLC3A2 (IntAct) [PMID 28877994]; SLX1A (IntAct/BioGRID) [PMID 19596235]; SLX1B (IntAct/BioGRID) [PMID 19596235]; SMARCB1 (IntAct) [PMID 32814053]; SMC5 (IntAct/BioGRID) [PMID 21900206]; SMN2 (BioGRID) [PMID 10942426, 19447967, 26186194, 26264872, 28514442, 29997244 and 1 more]; SMPDL3B (IntAct) [PMID 28877994]; SMTN (IntAct) [PMID 28877994]; SNORA81 (BioGRID) [PMID 30165668]; SNRNP70 (IntAct/DIP/BioGRID) [PMID 19928837, 24981860, 26828962, 28514442, 28877994, 29802200 and 2 more]; SNRPA (IntAct/BioGRID) [PMID 9323129, 35271311]; SNRPA1 (IntAct/BioGRID) [PMID 19928837]; SNRPB (BIND/IntAct/DIP/BioGRID/HPRD) [PMID 9323129, 10556282, 11522829, 11713266, 11720283, 12975319 and 7 more]; SNRPB2 (BioGRID/HPRD) [PMID 10556282, 35271311]; SNRPC (BioGRID) [PMID 35271311]; SNRPD1 (IntAct/BioGRID/HPRD) [PMID 9323129, 10556282, 10851237, 10942426, 11135666, 11522829 and 7 more]; SNRPD2 (IntAct/BioGRID/HPRD) [PMID 9323129, 10556282, 10942426, 16087681, 18984161, 19928837 and 3 more]; SNRPD3 (IntAct/BioGRID/HPRD) [PMID 9323129, 10556282, 10851237, 11135666]; SNRPE (IntAct/BioGRID/HPRD) [PMID 9323129, 10556282, 18984161, 21816274, 24981860, 28514442 and 1 more]; SNRPF (IntAct/BioGRID/HPRD) [PMID 9323129, 10556282, 18984161, 19928837, 21816274, 24981860 and 3 more]; SNRPG (IntAct/BioGRID/HPRD) [PMID 9323129, 10556282, 18984161, 19928837, 21816274, 28514442 and 1 more]; SNRPGP15 (IntAct) [PMID 28514442]; SNRPN (BioGRID/HPRD) [PMID 11713266, 33961781]; SNU13 (IntAct/BioGRID) [PMID 32296183].
SMN1 interacts with SNUPN (BioGRID) [PMID 12095920]; SNW1 (IntAct/BioGRID) [PMID 20467437, 28877994]; SNX2 (IntAct) [PMID 32814053]; SNX9 (IntAct) [PMID 28877994]; SORBS1 (IntAct) [PMID 28877994]; SORBS2 (IntAct) [PMID 28877994]; SORBS3 (IntAct) [PMID 28877994]; SORD (IntAct) [PMID 28877994]; SP110 (IntAct/BioGRID) [PMID 21900206]; SPANXN2 (IntAct/BioGRID) [PMID 32296183]; SPATA12 (IntAct) [PMID 32814053]; SPECC1 (IntAct) [PMID 28877994]; SPECC1L (IntAct) [PMID 28877994]; SPINT1 (IntAct) [PMID 28877994]; SPTAN1 (IntAct) [PMID 28877994]; SPTBN1 (IntAct) [PMID 28877994]; SQSTM1 (IntAct/BioGRID) [PMID 28877994, 29672276]; SRC (IntAct) [PMID 28877994]; SRP19 (BioGRID) [PMID 23221635]; SRP54 (BioGRID) [PMID 23221635]; SRP68 (BioGRID) [PMID 23221635]; SRP9 (BioGRID) [PMID 23221635]; SRRM2 (IntAct) [PMID 28877994]; SRRT (IntAct) [PMID 28877994]; SRSF3 (BioGRID) [PMID 19928837].
SMN1 interacts with SRSF5 (BioGRID) [PMID 22939629]; SSB (IntAct) [PMID 28877994]; SSR1 (IntAct) [PMID 28877994]; STARD10 (IntAct) [PMID 28877994]; STOML2 (IntAct) [PMID 28877994]; STON2 (IntAct) [PMID 28877994]; STRAP (IntAct/BioGRID/HPRD) [PMID 15848170, 19928837, 24923560, 24981860, 26496610, 28514442 and 4 more]; STUB1 (IntAct) [PMID 28877994]; STX3 (IntAct) [PMID 28877994]; STXBP2 (HPRD) [PMID 11748230]; SUGP1 (IntAct) [PMID 28877994]; SUGT1 (IntAct) [PMID 28877994]; SULT1A1 (IntAct) [PMID 21900206]; SULT1A2 (IntAct) [PMID 21900206]; SULT1A3 (IntAct/BioGRID) [PMID 21900206]; SULT1A4 (IntAct/BioGRID) [PMID 21900206]; SUMO3 (IntAct/BioGRID) [PMID 21900206]; SYNCRIP (IntAct/BioGRID/HPRD) [PMID 11773003, 28877994, 29395067]; SYNJ1 (IntAct) [PMID 28877994]; SYNPO (IntAct) [PMID 28877994]; TAF1C (IntAct/BioGRID) [PMID 21900206]; TAGLN2 (IntAct) [PMID 32814053]; TALDO1 (IntAct) [PMID 28877994]; TARDBP (IntAct) [PMID 28877994]; TBC1D2 (IntAct) [PMID 28877994].
SMN1 interacts with TBC1D4 (IntAct) [PMID 28877994]; TBL1XR1 (IntAct) [PMID 28877994]; TBL2 (IntAct) [PMID 28877994]; TCEA1 (IntAct) [PMID 28877994]; TCERG1 (BioGRID) [PMID 17218272]; TCOF1 (IntAct) [PMID 28877994]; TDRD3 (DIP) [PMID 26700805]; TERC (BioGRID) [PMID 30165668]; TFG (IntAct) [PMID 28877994]; TFRC (IntAct) [PMID 28877994]; THG1L (IntAct) [PMID 28877994]; THOC6 (IntAct) [PMID 28877994]; THRAP3 (IntAct/BioGRID) [PMID 19928837]; TIA1 (BioGRID) [PMID 29395067]; TIAL1 (IntAct/HPRD) [PMID 15304326]; TIMM50 (IntAct) [PMID 28877994]; TIPARP (BioGRID) [PMID 35439318]; TJP1 (IntAct) [PMID 28877994]; TJP2 (IntAct) [PMID 28877994]; TJP3 (IntAct) [PMID 28877994]; TLE1 (IntAct/BioGRID) [PMID 21900206]; TMEM43 (IntAct) [PMID 28877994]; TMOD1 (IntAct) [PMID 28877994]; TMOD3 (IntAct) [PMID 28877994]; TMPO (IntAct/BioGRID) [PMID 19928837, 28877994].
SMN1 interacts with TMSB4X (IntAct/BioGRID) [PMID 21900206]; TNFSF13B (IntAct) [PMID 30833792]; TNIP2 (BioGRID) [PMID 27609421]; TNKS1BP1 (IntAct) [PMID 28877994]; TNRC6A (IntAct) [PMID 28877994]; TNRC6B (IntAct) [PMID 28877994]; TOM1 (IntAct) [PMID 28877994]; TOMM40 (IntAct) [PMID 28877994]; TP53 (IntAct/BioGRID/HPRD) [PMID 11704667, 21900206]; TP53BP1 (IntAct/BioGRID) [PMID 29656893]; TPM1 (IntAct) [PMID 28877994]; TPTE (IntAct/BioGRID) [PMID 28330616]; TRAF6 (BioGRID) [PMID 28214532]; TRIM28 (IntAct) [PMID 28877994]; TRIM31 (BioGRID) [PMID 34650049]; TRIOBP (IntAct) [PMID 28877994]; TRMT2A (IntAct/BioGRID) [PMID 21900206]; TRNAU1AP (IntAct) [PMID 32814053]; TSNAX (IntAct) [PMID 32814053]; TUBA1A (IntAct/BioGRID) [PMID 21900206]; TUBA1B (IntAct) [PMID 28877994]; TUBA8 (BioGRID) [PMID 32296183]; TUBB3 (IntAct/BioGRID) [PMID 21900206]; TUFM (IntAct) [PMID 28877994]; TULP3 (BioGRID) [PMID 33187986].
SMN1 interacts with TUSC1 (IntAct/BioGRID) [PMID 24981860]; TWF1 (IntAct) [PMID 28877994]; TWF2 (IntAct) [PMID 28877994]; UACA (IntAct) [PMID 28877994]; UBB (IntAct) [PMID 28877994]; UBE2O (BioGRID) [PMID 36273042]; UBL4A (BioGRID) [PMID 23246001]; UBXN1 (IntAct) [PMID 28877994]; UCHL1 (BioGRID) [PMID 20713032]; UNC119 (IntAct/BioGRID/HPRD) [PMID 16169070, 21900206]; UNC45A (IntAct) [PMID 28877994]; UNC93B1 (IntAct) [PMID 30833792]; USP15 (BioGRID) [PMID 33378683]; USP4 (IntAct/BioGRID) [PMID 21900206]; USP5 (IntAct) [PMID 28877994]; USP7 (IntAct) [PMID 28877994]; USP9X (BioGRID) [PMID 23112048, 35271311]; VCL (IntAct) [PMID 28877994]; VCP (IntAct) [PMID 28877994]; VIL1 (IntAct) [PMID 28877994]; VPS26A (IntAct) [PMID 28877994]; VPS28 (IntAct/BioGRID) [PMID 21516116, 25416956, 26871637]; VPS37B (IntAct) [PMID 28877994]; VTA1 (IntAct) [PMID 28877994]; WDR1 (IntAct) [PMID 28877994].
SMN1 interacts with WDR18 (IntAct/BioGRID) [PMID 21900206, 28877994]; WDR5 (IntAct) [PMID 28877994]; WDR73 (IntAct/BioGRID) [PMID 21900206]; WDR77 (IntAct/BioGRID) [PMID 28877994, 28977470, 35271311]; WDR82 (IntAct) [PMID 28877994]; WIZ (IntAct/BioGRID) [PMID 21900206]; WRAP53 (IntAct/DIP) [PMID 21072240]; WWOX (BioGRID) [PMID 24550385]; XPO1 (BioGRID) [PMID 26673895]; XRCC1 (IntAct) [PMID 28877994]; XRCC5 (IntAct) [PMID 28877994]; XRCC6 (IntAct) [PMID 28877994]; XRN1 (IntAct) [PMID 28877994]; XRN2 (IntAct/DIP/BioGRID) [PMID 26700805, 28877994]; YAP1 (IntAct) [PMID 28877994]; YBX1 (IntAct) [PMID 28877994]; YES1 (IntAct) [PMID 28877994]; YWHAE (IntAct) [PMID 28877994]; ZBED1 (IntAct) [PMID 28877994]; ZBTB16 (IntAct/BioGRID) [PMID 21900206]; ZCCHC3 (IntAct) [PMID 28877994]; ZNF431 (IntAct/BioGRID) [PMID 21900206]; ZNF703 (IntAct) [PMID 28877994]; ZNF746 (BioGRID) [PMID 25315684]; ZRANB1 (BioGRID) [PMID 33853758, 35944360].
SMN1 interacts with ZRANB2 (HPRD) [PMID 11448987]; ZXDC (IntAct/BioGRID) [PMID 21900206].
SMN1 is in a complex with CLNS1A (CORUM) [PMID 11713266]; DDX20 (IntAct/CORUM) [PMID 10601333, 11713266, 11714716, 12065586, 12067652, 14681455 and 4 more]; GEMIN2 (IntAct/CORUM) [PMID 9323129, 10601333, 11522829, 11713266, 11714716, 12065586 and 7 more]; GEMIN4 (IntAct/CORUM) [PMID 11522829, 11713266, 11714716, 12065586, 12067652, 14681455 and 4 more]; GEMIN5 (IntAct/CORUM) [PMID 11714716, 12065586, 12067652, 14681455, 15120993, 15494309 and 3 more]; GEMIN6 (IntAct/CORUM) [PMID 12065586, 12067652, 14681455, 15120993, 15494309, 17178713 and 1 more]; GEMIN7 (IntAct/CORUM) [PMID 12065586, 12067652, 14681455, 15120993, 15494309, 17178713 and 1 more]; GEMIN8 (IntAct/CORUM) [PMID 12067652, 14681455, 15120993, 17178713, 32485878]; KPNB1 (CORUM) [PMID 12095920]; LGALS1 (CORUM) [PMID 11522829]; LGALS3 (CORUM) [PMID 11522829]; PRMT5 (CORUM) [PMID 11713266]; SNRPA (CORUM) [PMID 15494309]; SNRPB (CORUM) [PMID 9323129, 10601333, 11713266, 15494309, 17178713]; SNRPD1 (CORUM) [PMID 9323129, 10601333, 11522829, 17178713]; SNRPD2 (CORUM) [PMID 9323129, 10601333, 11522829, 17178713]; SNRPD3 (CORUM) [PMID 9323129, 10601333, 11522829, 17178713]; SNRPE (CORUM) [PMID 9323129, 10601333, 17178713]; SNRPF (CORUM) [PMID 10601333, 17178713]; SNRPG (CORUM) [PMID 10601333, 17178713]; SPN (CORUM) [PMID 12095920]; STRAP (IntAct/CORUM) [PMID 12067652, 14681455, 15120993, 15494309, 17178713, 32485878]; TIMM50 (CORUM) [PMID 16008839].